Organism: Rattus norvegicus
Source: miEAA, GO Annotations indirect mature

microRNAs (3):
- rno-miR-1-3p
- rno-miR-206-3p
- rno-miR-320-3p

microRNA set: positive regulation of insulin-like growth factor receptor signaling pathway (GO:0043568)
